# CEBPB MYOCYTE MM9

Organism: Mus musculus (genes given as human orthologs)
Source: ChEA3, ENCODE ChIP-seq library
Content: genes bound by the factor in one ENCODE ChIP-seq experiment

Putative targets (535):
AACS, AARS1, ABCA5, ABCB8, ABCC5, ABHD11, ABRAXAS1, ACADSB, ACOT2, ACSL1, ACTN3, ADGRL3, ADH7, ADIPOQ, AEBP1, AFF1, AIG1, ALDH1L2, ALG1, ALOXE3, AMACR, AMZ2, ANGPT1, ANGPTL6, ANKMY1,
ANKRD1, APBA3, APC, ARF5, ARHGAP12, ARHGAP24, ARHGEF2, ARID1A, ARID2, ARID5B, ARL1, ARMC5, ART3, ASB5, ASCC2, ASIC4, ASNS, ATF3, ATF4, ATF6, ATG10, ATG9B, ATP1A3, ATP6V0A1, ATP6V1F,
ATRNL1, B4GALNT2, BAALC, BCAT1, BCDIN3D, BCL6, BHLHE40, BLOC1S1, BMF, BMS1, BTF3L4, BUD31, C1QBP, CABP1, CACUL1, CALHM5, CAMK2N2, CAMKMT, CAMP, CAPZA2, CAST, CBX4, CCDC47, CCDC97, CCNG2,
CCP110, CD2BP2, CD47, CD74, CD9, CDNF, CDSN, CEBPB, CEBPG, CENPL, CEP95, CHAC1, CHRNA1, CHRND, CLCN6, CLEC12A, CLEC2D, CMSS1, COASY, COL12A1, COP1, COTL1, COX15, COX19, CP,
CR1L, CREB5, CRY2, CRYZL1, CSDE1, CSNK1G2, CUTC, CYB5R1, CYP39A1, DARS2, DCAF6, DCLRE1C, DDIT3, DDIT4, DDX19B, DDX42, DDX5, DEDD2, DESI1, DHRS7, DHRS7B, DHRS9, DHX33, DLEU2, DLX1,
DNAJA3, DPAGT1, DPT, DPY19L4, DPYSL3, DRAM1, DSE, DTNBP1, DUSP13B, DUSP6, DUT, DYNC1LI1, EBAG9, ECHDC3, ECHS1, EID2B, EIF1, EIF3C, EIF4A1, EIF4EBP1, EIF4EBP2, ENC1, EPG5, EPHB6, EPRS1,
ERI3, ERLIN1, ERO1A, ETF1, ETS1, EXTL3, FAM111A, FAM168A, FBXO11, FBXO32, FCRLB, FDXR, FGF21, FHL2, FIBIN, FIP1L1, FLNA, FLT1, FN1, FOXF2, FOXO3, FOXS1, FRRS1, FTSJ1, FUT1,
FYRD1, GADD45A, GADD45B, GARS1, GAS2, GBP2, GCC1, GDF15, GHITM, GINS1, GJB4, GLIPR2, GNG5, GOT1, GPAT3, GPR153, GPT2, GTF2F1, GTF3C6, GTPBP1, GTPBP2, GTSF1, GYS1, H2AC13, H2AC6,
H2AJ, H2BC13, H2BC4, H2BC9, H2BP2, H3C7, H4C14, H4C16, H4C8, HACD1, HACD2, HERPUD1, HIPK3, HJURP, HLX, HMBS, HMGN2, HMGXB3, HMOX1, HNRNPA3, HNRNPH1, HNRNPH3, HNRNPU, HNRNPUL2, HOXA1,
HSPA14, HSPA5, HSPA9, HYAL6P, IAH1, IARS1, IDS, IER2, IFITM2, IFT80, IGSF23, IKZF5, IL6, ILF2, IP6K2, ISG20, ITGB5, ITGB7, ITSN1, JOSD1, KDM6B, KDM7A, KIF21B, KIFC1, KLHL12,
KLHL24, KLHL40, KNL1, KRT80, KRTCAP2, KSR1, LARS1, LATS2, LENG9, LEPROTL1, LETM2, LGALS3, LGALS8, LHFPL2, LITAF, LONP1, LOX, LRRK1, LSM14A, LURAP1L, LZTFL1, MACROD1, MAFF, MAN1B1, MAP2K3,
MAP3K8, MAP4, MAPK14, MARCHF6, MARS1, MASP1, MBD6, MBNL2, MCM3, MDFIC, MEIG1, MEIS1, MFSD11, MIA2, MID1IP1, MIDEAS, MIIP, MIS18BP1, MMP19, MNT, MORF4L2, MPC2, MPG, MRPL54, MTHFD1L,
MTHFD2, MTHFR, MYC, MYD88, MYO1B, NAPEPLD, NARS1, NCAM1, NDRG1, NDUFS7, NEAT1, NEK6, NEURL4, NFE2L2, NFIL3, NFKBIA, NFKBIZ, NIBAN2, NIPBL, NMNAT2, NMT1, NPR1, NQO2, NSUN4, NUAK2,
NUP35, NUPR1, OGT, OPTC, ORAI2, ORMDL3, OSMR, OTUD7B, PAFAH1B2, PALMD, PCF11, PCGF2, PCK2, PDAP1, PDSS1, PEF1, PER1, PEX16, PHF10, PHYHD1, PLEKHG3, PLSCR4, POLDIP3, POLE3, POLR3E,
POU2AF1, PPIA, PPL, PPP1CC, PPP1R10, PPP1R15B, PPP2R5A, PREPL, PRKAG2, PRMT3, PRR13, PRXL2C, PSAT1, PSEN1, PSMB3, PSTPIP2, PTBP1, PTGR3, PTGS2, PTP4A1, PTPN12, PTPRK, PTPRS, PURB, PXK,
PYCR1, QTRT2, R3HCC1L, RAB1A, RAD21, RAD23B, RANGAP1, RBM39, RBM4, RC3H2, RCC2, RCHY1, RDH10, RHBDD1, RHOA, RHOQ, RNF114, RNF149, RNU11, RNU12, RPIA, RPL10A, RPL13A, RPL3, RPL7,
RPS6KB2, RSBN1, RUNX3, RUVBL2, S100PBP, SAMD8, SAMHD1, SARS1, SBF2, SDAD1, SDHB, SEC23IP, SERPINF1, SERTAD2, SESTD1, SETD5, SF3B2, SH2B2, SH3BP4, SH3BP5, SH3BP5L, SHMT2, SIN3A, SKIL, SLC16A14,
SLC19A2, SLC1A4, SLC1A7, SLC25A18, SLC25A27, SLC25A28, SLC25A30, SLC25A37, SLC25A39, SLC33A1, SLC35B4, SLC35E3, SLC38A2, SLC38A7, SLC7A11, SLC9A9, SLPI, SMAD6, SMAD7, SMC4, SMG8, SMIM3, SNAI2, SNORA2B, SNORD43,
SNX33, SOAT2, SPAG5, SPATA1, SPATA2, SPEN, SPINK13, SPRED1, SPRY4, SPTY2D1, SQSTM1, SRSF2, SSU72, STAT3, STEAP1, STK25, STK40, STON1, SYNCRIP, SYT17, TAB2, TAC4, TACO1, TAF15, TAF5,
TARS1, TBCE, TBL1X, TCTA, TEX261, TGIF1, THAP6, TM9SF4, TMTC2, TNC, TNFAIP2, TNFAIP6, TNFRSF1A, TNNI3K, TNS2, TOMM6, TOR3A, TRAM1L1, TRIB1, TRIB3, TRIM46, TTC21B, TTC9C, TUBA1C, TUBB6,
TXLNG, TXNDC12, UBE2F, UBE2G2, UBE2L3, UBE2M, UGP2, UQCRQ, USP44, UVSSA, VAPB, VIM, VPS26A, VPS36, WARS1, WBP1L, WDR25, WNT10B, XBP1, XPOT, XRCC5, XRCC6, YARS1, YBX3, YWHAG,
ZBTB10, ZBTB18, ZBTB38, ZBTB44, ZBTB7B, ZC3H18, ZCCHC2, ZDHHC24, ZHX2, ZRSR2P1
